# PMC9578714-elife-81083-supp2.xlsx-AA Transporters-Common Name TEAD1

Organism: Homo sapiens
Source: Enrichr library Rummagene transcription factors
Set type: gene sets mined from supplementary tables of open-access papers
Resource: https://rummagene.com/

Genes (35):
- ARID4B (AT-rich interaction domain 4B)
- GIT2 (GIT ArfGAP 2)
- ORC1 (origin recognition complex subunit 1)
- ORC2 (origin recognition complex subunit 2)
- SIT1 (signaling threshold regulating transmembrane adaptor 1)
- SLC17A6 (solute carrier family 17 member 6)
- SLC17A7 (solute carrier family 17 member 7)
- SLC17A8 (solute carrier family 17 member 8)
- SLC1A1 (solute carrier family 1 member 1)
- SLC1A2 (solute carrier family 1 member 2)
- SLC1A3 (solute carrier family 1 member 3)
- SLC1A4 (solute carrier family 1 member 4)
- SLC1A5 (solute carrier family 1 member 5)
- SLC1A6 (solute carrier family 1 member 6)
- SLC1A7 (solute carrier family 1 member 7)
- SLC25A18 (solute carrier family 25 member 18)
- SLC32A1 (solute carrier family 32 member 1)
- SLC36A2 (solute carrier family 36 member 2)
- SLC36A3 (solute carrier family 36 member 3)
- SLC36A4 (solute carrier family 36 member 4)
- SLC38A1 (solute carrier family 38 member 1)
- SLC38A10 (solute carrier family 38 member 10)
- SLC38A2 (solute carrier family 38 member 2)
- SLC38A3 (solute carrier family 38 member 3)
- SLC38A4 (solute carrier family 38 member 4)
- SLC38A5 (solute carrier family 38 member 5)
- SLC38A6 (solute carrier family 38 member 6)
- SLC38A7 (solute carrier family 38 member 7)
- SLC38A8 (solute carrier family 38 member 8)
- SLC38A9 (solute carrier family 38 member 9)
- SLC43A2 (solute carrier family 43 member 2)
- SLC6A19 (solute carrier family 6 member 19)
- SLC6A7 (solute carrier family 6 member 7)
- SLC7A3 (solute carrier family 7 member 3)
- SLC7A4 (solute carrier family 7 member 4)

Study: PMC9578714
